Gene set: intermediate stratum of SeStr
Species: Mus musculus (genes given as human orthologs)
Database: Harmonizome dataset Allen Brain Atlas Adult Mouse Brain Tissue Gene Expression Profiles
Set type: tissue
Association: gene-tissue associations by differential expression of gene across tissues
Measurement: gene expression by in situ hybridization

High expression (534):
OR5A1, KAZN, STYXL2, KISS1R, GABRG3, PENK, POU3F4, STARD5, SERPINA9, CLIP4, HYAL2, RNASEL, UPB1, CYP3A7, KRT15, IVNS1ABP, MMP7, PDGFC, BBS10, RARB, CRISP2, ADAM12, MCHR1, CCDC187, FNDC11,
GNG7, NUP93, GUCY1A1, CHUK, GPRIN3, COL6A1, NETO1, ALCAM, NR2C1, LIPT1, OSBPL8, PDYN, SCMH1, FHIP2B, SMG5, PPTC7, ATP5MF-PTCD1, DGUOK, ZNF839, CACTIN, SLC41A1, JCAD, GTF3C1, ATXN1, PCDHB12,
TBC1D8, ZFR, CHST15, OR1I1, SMIM5, CA11, PPP1R1B, AKAP1, SH2D5, SLC26A3, YPEL2, C16orf46, GUCY1B1, PSTPIP2, SPTBN4, LOC646862, CPNE5, CHMP1B, KCNQ5, CHRM4, SPATA13, WNT7B, SNX25, TOX4, RAB40B,
PNMA2, CYRIA, KCNA4, TOMM70, SERTAD4, GRK1, SEMA5B, PHACTR1, DRD2, TAC1, GNAL, TMTC2, ALDH1B1, CRYBG3, TEDC1, INCA1, FIG4, RGS9, PTGES, WDR17, CD1D, CFAP95, CPB1, NT5DC1, TENM4,
PTTG1IP, GRM3, LPL, CDK17, PRKD1, OR11A1, TMEM88, KLHL7, ZSWIM6, PDE7B, MYT1L, TESC, CARHSP1, RASD2, GNAO1, CNTROB, PTPN5, PDE4B, ADAMTS18, GPANK1, DRD3, CDHR3, GALNT4, STXBP2, DXO,
DGKB, IMP4, ERLIN1, TBX2, ADORA2A, PPP1R2, STRIP2, ARHGAP10, TMEM179B, INTS10, DRD1, RAP2B, CNTNAP2, SAMD12, SYTL5, LZTS3, NTAQ1, TACR1, TEAD4, USP50, PCDHA13, RIC8B, PLIN1, KDM3A, GPR88,
KLHL29, PLEKHA5, GPR6, NRG2, HES1, PKP4, CALN1, ABLIM2, STRN, RNPEP, PRKAR2B, METTL9, KCNA5, TRERF1, GNPDA2, MARK2, ISYNA1, TMEM238, ANKEF1, PARD3, GAN, NCOA3, RCVRN, S100PBP, MAPK1,
CXCR4, CYB561D1, MEIS2, ADCY5, GRIN1, BRMS1L, TNFRSF13C, DCUN1D3, RRAGA, PITPNM2, COL4A2, GASK1B, C1QTNF3, KCNK2, GPBP1L1, CRELD1, ARPC1A, ADD2, TXNDC16, TOMM20, SNTG2, PPP1R9A, SLC24A4, WNT16, MEF2D,
CXADR, TENT2, GPRASP3, HPCA, C17orf58, THAP7, FAR1, MCCC2, IL5RA, MBIP, MSL3, FLRT3, PHKA1, CHMP2A, AEBP2, PON3, GNB4, PIWIL2, TRHR, SNCA, CBR3, GALNT18, MYO15A, FBXW9, ZBED3,
SMAD4, RBM28, KPNA7, CACNA2D3, ABCC6, ATP2B1, TBC1D16, GPR149, TRMT61A, C10orf90, SLMAP, DDX19B, WNT2, SMPD3, MDGA2, SAFB, CALR3, PDE10A, ZNF513, GRM7, SLC25A29, MCM3AP, PPP1R3C, PPP2R2A, CABCOCO1,
ARID3B, MAP6D1, KCNJ2, SLK, ROBO1, WFS1, PIK3CG, DDX5, DEPDC7, KCNIP2, AFG2A, SOX8, HNRNPC, PRKCH, ELMOD1, CD4, FAM3C, IL5, CTC1, SLC30A10, TCF3, CA12, WDR4, IRF4, YBX1,
CNOT6L, EFHC2, OR2C1, CIMAP1C, SPEG, ZNRF1, HSCB, PCMTD1, FILIP1, ZBTB38, MN1, VPS29, GKN1, TCERG1L, SRM, IFT74, BCR, PLCL2, RASGRP2, DHX40, SPOCK3, SLC4A3, GRID1, TCP1, ASIC4,
F11, DCAF13, ZFP90, REM2, PHLDA1, DRD5, SF3B1, EED, SIGIRR, HEXD, P2RX2, LRRC63, LMCD1, ACBD4, BCL11B, SMARCD3, C11orf96, DGAT2, OR10A2, RPS6KA4, TIAM2, CCM2, HIRIP3, BPIFA1, PCCA,
NEU3, TRAIP, TRIP6, FOXO1, EXOSC5, SIGLEC1, SFTPA1, PLPPR5, GCNT3, XPC, DBR1, TIPE1, PIGB, ME3, PPP3CA, NPAS2, FOXM1, DCT, TLL2, FOSL2, MAP2K1, CD79B, ZNF408, INF2, MOB1A,
LINGO3, GLT6D1, TRANK1, TBC1D10C, LSM10, ZBTB40, C1QTNF4, HRH3, BARX2, CHTF8, NUP88, ZBED5, NUDT11, ANKAR, OTUD4, HOXA10, WDCP, TMEM40, PIK3C2B, MYL1, FCHO1, RGS2, ARHGAP28, WNT8A, TEX22,
RAP1GAP, CACNA1E, TMCO5A, FUBP3, STK26, KLHL10, DERL3, COQ10B, DUS4L, CCS, BCCIP, ARB2A, ARMC8, SNX7, PPP1R18, CEBPD, GAREM1, NAPSA, GPR83, TSNAX, CXXC1, USP12, GTF2H1, UGGT2, ARX,
USP28, ISG20L2, PPP1R7, ZFYVE1, TTLL10, CAMK2B, WBP2NL, GRIK3, DNAJA4, SYT5, KHDRBS1, HNRNPL, PPP1R26, CNOT7, MBNL2, HIF1A, SHKBP1, CEP63, ALG10, CD247, KCNT1, PELI1, SPRY2, ARHGEF7, PTGR1,
IL36A, GTF2H3, PTPRG, SCN10A, OTOF, DZIP1L, APEX2, OIP5, ERC2, AGER, NUMBL, P2RY10, OTULINL, BRWD1, MELK, VCPKMT, ST6GAL2, UNC79, ACTN1, TJAP1, YTHDF2, TOGARAM2, CIMAP2, H2BW2, MVK,
FKBP1A, DYRK1B, KDM5A, KLK3, AREL1, GLCE, CINP, CDK18, SCML4, CD40LG, PPP1R3B, TMTC3, CLEC4D, RNF20, PRORP, QRICH1, GSG1L, ZBTB2, SOCS3, RPS6KA2, NAB1, E2F5, COG3, ARL4D, GREM2,
TARBP2, NGEF, SRARP, PCMTD2, KHDRBS2, PCDHB5, SOST, SHB, NPFFR2, SLC30A2, ISG20, HAO2, OR10W1, SLC43A3, NEB, CCDC12, ADAM20, MAFF, NOXA1, WDR12, LRRC18, RASGEF1B, TWF1, CHN1, ST8SIA3,
SYNDIG1L, SGCZ, SPATA2L, MED11, TMTC1, RBM7, PGBDF, TMEM128, CTDSPL, CTU1, PHF2, ITK, SLC35D4, ZFYVE21, ZMYND11, KAT6A, ZC3H12D, BPIFB1, VEZF1, TLN2, MAS1, FGD6, PLP2, LHX9, PLEKHA2,
NIN, PCDH8, GUCY2D, QSOX2, RNF216, INTS7, CHRNA2, IPPK, SH3GLB2

Low expression (525):
HDAC1, PRKAA1, LOC100652824, FBXO16, ARTN, PIGG, NUDT22, CD36, ADTRP, AK8, MTBP, ODF2, URB2, FNDC4, PFKFB1, INPP5E, GPSM3, SPINK8, UBXN1, CYREN, FBLN5, MET, NUDT5, NMNAT1, KDM4C,
SPIN4, TMEM258, TMEM154, SOCS4, CASP8, RDM1, MAPKAPK2, SOAT2, FMC1, RNASEH2B, TNFSF18, FNTB, POGLUT1, TCAF2, FAM228B, IRAK4, TPCN1, ASAH2, FSTL3, LMX1A, ECI1, LSMEM1, RECQL4, GGCT, RNF212,
CELSR1, COQ3, TLR1, SELE, ACSM4, CLK3, XPO4, PPARG, SLC22A8, KICS2, ATP13A2, CCDC191, EFHD2, GPR84, PRSS56, DYNLT5, FASTKD1, CDH26, OR52J3, CIMIP4, RNASEH1, MEDAG, RPGRIP1L, FOXO4, HFE,
TBC1D1, CADPS, CHDH, MAST1, IL12A, CCDC82, PTPMT1, RORA, SPA17, VAMP1, ITGA1, OVCH2, UBA3, RLIG1, FKBP7, SASH1, FLNB, GLI2, IFNB1, MPP4, H2AJ, FAM185A, TBC1D31, LRRCC1, AHNAK2,
NELFB, HTR2B, RNF130, BDH2, ZNF175, STOML2, GZMK, ATP7A, LIG3, TXLNG, SEC11C, CHCHD7, KCNRG, ACE, SPARCL1, C5AR1, HTRA2, ASPH, ADPRHL1, ARAP1, MSS51, VPS26C, UGT1A4, FGF4, EFEMP1,
GPN1, PIM3, IFNA4, CLASP1, WRAP53, RAD21, ICAM2, EDEM3, STK39, WFDC8, YIF1B, TMPRSS11E, SPG11, BCL9, EML4, APBA1, TRAF2, MRRF, KLHDC10, SYVN1, ACKR4, PKLR, CCDC68, NOL10, CHCHD5,
ZSWIM8, BCDIN3D, RNASE6, PTPDC1, PLA2G2E, HES2, MAP7D3, CARMIL2, PTGIS, MYO7A, SSTR5, GALE, POLI, IL17RE, LCN8, CISD3, SAMD11, HECTD2, ATP1A4, MAPK13, LYRM1, CIB1, ARL11, ERICH6, SGMS2,
MOS, PRPF8, GSDMA, FBN2, OR56A4, GTPBP8, TAF6L, KLB, PAK1, ACOX2, VPS13A, DOCK9, SMPX, MRPS34, FRMPD1, NSRP1, S100A13, GREB1, NAA50, OTOP1, NAXE, STMN2, BEND6, PRDX4, DSN1,
MGAT2, EPHB2, TUT4, SLC10A5, LMTK3, TMEM150C, PLA2G7, SHOX2, GLUD1, YEATS2, FBXL9P, INA, CUBN, GIGYF2, SLFN12L, NQO2, LASP1, ACADL, LMAN2, PLCXD2, IDE, GCK, ABHD10, SLC23A2, GPKOW,
KCNJ14, ADIPOR2, PRR5L, KRT27, OTOG, ZNF665, KIF13B, NMU, SPMIP8, NEK3, EP300, NSDHL, TNS2, NIF3L1, TFRC, UNC119B, ENSA, ZFP91, DNASE1, MRPL47, SCRN3, STXBP1, RAB38, ZFP37, SRI,
TTN, ITM2B, MATN3, LEPR, AGBL1, CDH20, LIM2, ATP9B, CYP2S1, TSEN2, FAU, PNPLA3, GATA6, RIBC2, NCOR2, FAM89A, ATL3, NAT2, M6PR, SLC5A6, FOXN2, MTPAP, CYP4F2, TSPO, RUSC2,
SLC26A9, TULP4, ILRUN, TMEM232, G6PC3, ODAD4, PPP2R1B, PAFAH1B3, GRSF1, RTP4, SYT13, INTS8, TASL, EIF2S3, MAGEE2, SKA1, PINX1, MED12, LOC102723899, PALM2AKAP2, TDP2, RAB37, ECHDC2, FAR2, TPD52L3,
ATMIN, APBB1, SCEL, ACADVL, AGAP3, EGFL8, NINJ2, PRELP, DHX29, GCGR, GGACT, ZMAT1, DENND5B, NIM1K, DTD2, TNS1, DCST1, METTL21C, HERC3, RRAGB, FGFBP3, MTA3, TBC1D25, TPT1, DNAH12,
C1orf115, ZNF639, AJUBA, MRPS2, ADH1C, TPD52L2, PSD4, OFD1, RALGAPA1, LIFR, PSMF1, MYORG, MBD1, FANCI, PXK, CSAD, PPIB, RND3, HPGD, HNRNPF, SCAMP1, GBF1, SLC51B, RAB11A, WDR59,
NCAPD2, SOX21, TMC3, RPH3A, ZBTB10, UNCX, PGAP6, FBXO40, COLGALT2, LZIC, GJB6, LCAT, SQLE, FBXW8, GOLT1A, FMO5, RBFA, DENND6A, WNT9A, SNRNP25, MOB1B, HDDC3, PHAF1, LDHD, PSMB7,
MNMIP1, UBA2, GADD45A, KRT73, DIABLO, HOXC11, GGPS1, STAG1, HECW1, RSPH14, PAPPA2, AMPH, ADGRF2P, NME8, SACK1E, TMEM98, MAST2, CROT, TAF12, CD40, IRX1, SRPRA, FZD9, ITPKB, LRIG2,
CEP72, SYP, H1-6, F13B, EPHA1, ZNHIT6, MAP3K6, EDEM2, PEPD, RNF217, TAS2R39, BNIP3, AP3B2, SLC25A36, WDR89, SLC16A6, THNSL1, ZDHHC12, TRAPPC3, YARS1, GIMAP1-GIMAP5, ANKRD13D, FDXR, TTLL7, FBLN1,
SH2B2, CDH22, OTOR, EIF3F, RPP14, LRP8, PIP4P1, EIF4B, ITIH4, HEMGN, PM20D1, ST6GALNAC3, SAMM50, FAM168B, ZNF274, TNFRSF1A, SRP54, DISP2, PDIA3, PTCHD3, CIITA, CXCR6, PHEX, SPC24, ATXN2,
INO80D, FGF5, EIF2B3, GLB1, SPIC, TCHHL1, DARS1, CBY3, RUFY1, LRRN4CL, TBX22, ELAVL1, C1orf21, ZNF18, RAB10, ZMAT3, PTPRCAP, DIXDC1, CSNK1D, H2BC18, RANBP1, CD83, NDRG3, NFIC, IL33,
RARRES1, RRAS, IER3IP1, TAGLN2, BLM, MARCHF1, MRPL13, ARL8A, MIPOL1, DDX56, CPS1, TMEM145, FOXR2, UBXN11, CCDC186, RAB1A, SLC27A3, GAS6, SH3D19, IFT81, GLYCTK, MCEMP1, TMEM25, DCUN1D1, ZNF622,
GPR160, CMTM3, LRMDA, CCDC89, EGFLAM, PRR32, B2M, NUMA1, SLCO4A1, EPS15, GRHPR, ELOVL1, SARM1, PHPT1, CRYGN, KRT1, HELB, CLEC16A, LRRC8E, GAL3ST4, INTS11, SERPIND1, STBD1, LIMK2, UGT2A2
